ritonavir
Homo sapiens, DSigDB

Evidence: PubChem bioassay activity

Targets (7):
- NPSR1 (neuropeptide S receptor 1): Potency 12.5893 uM
- CACNA1H (calcium voltage-gated channel subunit alpha1 H)
- TDP1 (tyrosyl-DNA phosphodiesterase 1): Potency 16.7889 uM; Potency 21.136 uM
- NR3C1 (nuclear receptor subfamily 3 group C member 1)
- PPARG (peroxisome proliferator activated receptor gamma)
- KAT2A (lysine acetyltransferase 2A): Potency 28.1838 uM
- VDR (vitamin D receptor): Potency 28.1838 uM
